Set: DDX56
Species: Homo sapiens
Database: Enrichr library huMAP
Set type: proteins that physically interact with the named protein or belong to its complex
Resource: http://proteincomplexes.org/

Genes (28):
DDX10 DDX21 DDX24 DDX27 DHX30 DKC1 EBNA1BP2 FTSJ3 GTPBP4 GZF1 IMP3 IMP4 LARP7 MPHOSPH10 MRTO4 MYBBP1A NOP16 NOP53 NOP56 NSA2 PES1 REXO4 RPF2 RPL7L1 RRS1
TENT4B UPF1 ZNF771
